Organism: Homo sapiens
Source: ChEA3 tissue library, prostate
Content: genes co-expressed with the factor in samples of this tissue

Co-expressed genes (300):
HMX2, HMX3, POU2AF2, HEPACAM2, RGS21, POU2F3, PSD2, TUBB2B, RGS13, KCNB2, IRAG2, CORO2B, BMX, NOXO1, SPIB, IGHV5-78, PIK3R5, GUCA1A, OLIG1, DAZ2, TRPM5, MATK, AVIL, HLA-DPB2, MYBPC2,
GNG13, RP11-330H6.5, ALKAL1, DGKI, GNAT3, CNR1, DMRTB1, APOBEC1, ATP2A3, TLX3, DRD5, HTR3E, RCOR2, KCNJ4, DRD5P1, DRD5P2, MFNG, SH2D6, CNPY1, USP41P, AVPR2, RBM38, OLIG2, PRSS29P, LZTS1,
SCN3A, CH17-13I23.2, DPYSL5, COL9A3, IL17RB, ALOX5, HCK, RP11-529A4.12, CHAT, NKAIN1P1, CPB1, BNIP5, H1-9P, HOXC5, TSPAN12, CENPV, ISM2, CNTN6, RSPO4, MYCN, PLA2G4A, FADS2B, DAZ1, UBE2QL1, MIR9-1HG,
GFI1B, TTYH1, TAMALIN, NCF4, RP11-118B18.3, DPYSL3, PDCL2, PDE2A, CCL25, TUBA1A, CRB3P1, HOXC10, RP11-345F18.1, ARHGAP4, OGDHL, OPCML, SMTNL2, NMU, BIK, RP11-546B8.6, HOXA4, TMEM108, NRTN, UCP2, PLCB2,
CCNP, NUS1P2, KCNIP4, HOXC11, RAB33A, SOX2, INSM1, KCNH3, HOXA2, OVOL3, NEUROG1, USH1C, RBFOX1, ARNT2, ARHGEF19, TMPRSS5, ACTG1P22, ALPK3, GRIK2, OLFM3, CORO7, ZNF804A, UBTFL1, ASCL2, CLPSL2,
RP11-540B6.2, SERPINF2, REC8, RP11-358N4.3, RP5-1187M17.10, C7orf33, WSCD1, TNFSF8, INTS6L, LIMD2, CRYBB1, LANCL3, HSPA2, ABCB9, OR13A1, DIRAS2, C6orf15, STAC3, PLEKHJ1, CALHM1, ST6GALNAC5, TAGLN3, DNAI2, CSK, GOLGA7B,
IGHVII-60-1, IGKV3D-7, RP11-448K10.1, RP11-313C15.2, CBFA2T3, TRIM53AP, SULT4A1, ACTL8, YWHABP1, MGAM2, ESX1, DAZ4, LINGO1, OLIG3, ZFTA, CERK, VAV1, SLC18A3, AC006539.2, DCLK2, CTD-2545M3.6, GPC2, CORO1A, SPSB4, PROX1,
KCNH2, GAS7, HOXC4, CBLN1, CENPUP2, DLL3, MT3, HOXA1, RP11-540B6.3, LRRC56, MRPS35P3, HERC2P10, ANO2, PROM1, PLEKHG7, KLHDC7A, CNIH2, HOXA3, PIMREG, MORC1, FAT3, MACROH2A2, KCNG2, IL33, CMAHP,
RP11-165D20.1, PCBP4, ENO3, CEACAM19, ACTG1P18, AGRP, CYP3A7, HAP1, COXFA4L2, DGKZ, SAP25, RPL34P17, TLR9, SALL2, HCN4, ALLC, VMA22, AC018641.7, RASSF6, VWDE, HAUS1P3, MSRB1P1, CSF2RB, LZTS2, LEMD1,
ADAMTS18, CASP6, SPINDOC, RP4-738P11.4, QPRT, SYK, TAS1R3, NAB1, ME3, GJC3, NRG2, SVOPL, TMSB4XP8, ARMCX2, TPTE2P4, RP9P, APBA2, ADAM1A, OR7E83P, RP11-83M16.4, AKR1B1, GAB2, RP11-331N16.1, HOXA9, C16orf86,
TSPAN32, PTGS1, CXXC5, RP11-763B22.7, CLEC17A, RP11-834C11.12, TRIL, AB019438.66, CARMIL3, TSPAN11, RP11-656G20.1, TCP11X2, PLD6, TSPOAP1, IMP4, B4GALNT4, GNB3, AP000349.1, AP000349.2, KLK12, ARL9, NHLH2, CTXND1, RP11-392E22.9, VASH1,
PAK3, CPSF4L, FXYD6, RP11-616M22.9, PSMB8, KIT, SRL, RUNDC3A, PAFAH1B3, IGSF9, TMEM74B, NAALADL1, IGLV7-35, PLPP2, AC000041.10, GLP1R, RBFA, RP5-875O13.7, TMPRSS6, CDK2AP1, OR5G3, RP1-302G2.5, SYNE3, DSCAML1, STMN1

Transcription factor: LIN28B (lin-28 RNA binding posttranscriptional regulator B)
